# purine nucleoside metabolic process

Organism: Gallus gallus
Source: Gene Ontology annotations
Aspect: biological process
Evidence codes: IBA biological aspect of ancestor; IEA electronic annotation

The chemical reactions and pathways involving one of a family of organic molecules consisting of a purine base covalently bonded to a sugar ribose (a ribonucleoside) or deoxyribose (a deoxyribonucleoside).

Genes annotated directly (1):
- OARD1 (O-acyl-ADP-ribose deacylase 1): involved in, IBA; IEA

Further genes annotated to more specific terms (21):
- ADA (adenosine deaminase)
- ADAL (adenosine deaminase like)
- ADI1 (acireductone dioxygenase 1)
- ADK (adenosine kinase)
- AHCY (adenosylhomocysteinase)
- AHCYL1 (adenosylhomocysteinase like 1)
- AHCYL2 (adenosylhomocysteinase like 2)
- APIP (APAF1 interacting protein)
- BLOC1S6 (biogenesis of lysosomal organelles complex 1 subunit 6)
- CECR1 (cat eye syndrome chromosome region, candidate 1)
- ENOPH1 (enolase-phosphatase 1)
- HPRT1 (hypoxanthine phosphoribosyltransferase 1)
- LOC769866 (hypoxanthine-guanine phosphoribosyltransferase-like)
- LOC770392 (cytosolic 5'-nucleotidase 1A-like)
- MRI1 (methylthioribose-1-phosphate isomerase 1)
- NT5C1A (5'-nucleotidase, cytosolic IA)
- NT5C1B (5'-nucleotidase, cytosolic IB)
- NUDT1 (nudix hydrolase 1)
- PNP (purine nucleoside phosphorylase)
- PRTFDC1 (phosphoribosyl transferase domain containing 1)
- XDH (xanthine dehydrogenase)

Identifier: GO:0042278
Synonyms: purine nucleoside metabolism
Parent terms: is a nucleoside metabolic process; is a purine-containing compound metabolic process
Child terms with annotated genes: purine nucleoside catabolic process (6); purine nucleoside biosynthetic process (7); purine deoxyribonucleoside metabolic process (2); purine ribonucleoside metabolic process (20)
